Coffin-Lowry syndrome
Homo sapiens, Enrichr library DisGeNET

Set type: genes associated with a disease
Resource: https://www.disgenet.org

Genes (12):
MAPK1, COL2A1, EGF, ATRX, RPS6, RPS6KA3, PDHA1, WRN, HSD17B6, MAPKAP1, HSF1, EPHB2
